Gene list: cog5
Organism: Homo sapiens
Source: Harmonizome dataset GeneRIF Biological Term Annotations
Set type: biological term
Association: gene-biological term associations from literature-supported statements describing functions of genes
Measurement: association by literature curation
component of oligomeric golgi complex 5. The protein encoded by this gene is one of eight proteins (Cog1-8) which form a Golgi-localized complex (COG) required for normal Golgi morphology and function. The encoded protein is organized with conserved oligomeric Golgi complex components 6, 7 and 8 into a sub-complex referred to as lobe B. Alternative splicing results in multiple transcript variants. Mutations in this gene result in congenital disorder of glycosylation type 2I.[provided by RefSeq, Jan 2011] (NCBI Entrez Gene Database, 10466)

Genes (4):
COG5, COG7, GDF5, MCF2L
